Gene set: Osteochondromatosis
Species: Homo sapiens
Database: Harmonizome dataset DisGeNET Gene-Disease Associations
Link: https://www.disgenet.org/browser/0/1/0/C0206641
Set type: disease
Association: gene-disease associations curated from genetic association studies
Measurement: genetic association by data aggregation from genome-wide association and other genetic association studies

Genes (10):
ACVR2A, EXT1, EXT2, GPC4, HSPG2, MMP12, SAMD12, SDC2, SLC35B2, UXS1
